normal histone H3 binding
Schizosaccharomyces pombe, PomBase single-locus phenotype annotations

A molecular function phenotype in which occurrence of histone H3 binding by a gene product (usually a protein) in a mutant is normal (i.e. indistinguishable from wild type). The affected gene product may be encoded by the mutated gene, or by a different gene.

Identifier: FYPO:0008272
Parent terms: is a normal histone binding

Genes whose perturbation gives this phenotype (3):
- pcf1 (histone H3-H4 chaperone, CAF assembly factor (CAF-1) complex subunit A Pcf1): pcf1-KER* (amino_acid_mutation, Not assayed or wild type, Other) PMID:38376141
- pol1 (DNA-directed DNA polymerase alpha catalytic subunit POL1): pol1-deltaalpha1 (partial_amino_acid_deletion, Not assayed or wild type, Co-immunoprecipitation experiment) PMID:39094570; pol1-deltaalpha3 (partial_amino_acid_deletion, Not assayed or wild type, Co-immunoprecipitation experiment) PMID:39094570
- SPOM_SPAC1071.09C (putative DNAJC9 family protein): djc9-(95-255) (partial_amino_acid_deletion, Not assayed or wild type, Other) PMID:39878217; djc9-(73-255) (partial_amino_acid_deletion, Not assayed or wild type, Other) PMID:39878217
